PMC5159535-supp Gkw757 nar-00810-met-z-2016-File016.xlsx-S9 SOM-Unnamed 3 GRHL3
Homo sapiens, Enrichr library Rummagene transcription factors

Study: PMC5159535
Set type: gene sets mined from supplementary tables of open-access papers
Resource: https://rummagene.com/

Genes (280):
AARS1, ABCF3, ABL1, ABRAXAS2, ADNP2, ADSL, AFF3, AKAP13, AKAP8, AKT3, ALDH1A3, ALG3, AMBRA1, AP4M1, APLP1, ARHGAP21, ARHGEF1, ARID1A, ARVCF, ASL, ASPH, ATF1, ATF7IP, ATG2B, ATP11A,
ATP2C1, ATRX, AUTS2, BAZ1A, BBS10, BCR, BLTP2, BRD10, BRPF1, CALCOCO1, CALM1, CCAR2, CDADC1, CDK12, CDK5RAP1, CHD6, CLN3, CMYA5, COBL, COBLL1, CPQ, CPSF3, CUL5, CYRIB, DAB2IP,
DBR1, DDX17, DDX47, DIDO1, DLG1, DNAJB2, DNAJC13, DUS2, E4F1, EHD1, EIF3K, EIF4G1, ELAVL1, ELMOD2, ELP1, ESYT2, EXT2, FGFR1, FOXP1, FZD3, GART, GGA1, GINM1, GIT1, GOLM2,
GRPEL2, GSK3A, HPS4, HSPA14, HUS1, IDH1, IMPDH1, INSIG2, INTS10, ITGB1, JAK1, JMJD1C, KDM6A, KIAA0232, KIF16B, KIF3C, KLHL36, KMT2A, KMT2B, KMT2D, KMT5B, KPNA3, LDB1, LETM1, LIN54,
LOXL3, LRP12, LYSMD3, MACF1, MAN2B2, MAP2K4, MAPK3, MARS2, MBD5, MDC1, MED22, MEN1, MEX3C, MFSD6, MINK1, MIS18BP1, MMD, MRPL45, MTRF1, MYO5C, MYO9B, N4BP2, NACC1, NAV2, NCAPD2,
NCKAP1, NCOR1, NDST1, NDUFAF4, NEDD9, NEMF, NEO1, NIPBL, NOAZFP, NOL11, NR3C1, NSD1, NTRK2, NUAK1, NUDT22, NUP188, ODF2, OGA, OMA1, OPLAH, OSCP1, OXSM, PACS2, PACSIN2, PASK,
PCDHB5, PDK2, PERP, PEX1, PGBD1, PGBD2, PHAF1, PHF12, PHLPP1, PIK3C2A, PIK3CA, PKN2, PLPBP, POGK, POLR1B, PPHLN1, PPP2R2A, PPP3CB, PPP4R3A, PRKDC, PROSER1, PRRC2C, PSEN2, PSMD11, PTBP3,
PTHLH, PTK2, PWP2, RAD51C, RAF1, RBBP6, RBM26, RBM28, RHPN2, RHPN2P1, RIF1, RLF, RNF213, RNF6, RPTOR, RRAGD, RRBP1, RUSC2, SAFB, SCAF4, SCYL3, SEC13, SEC24C, SEMA6A, SETX,
SF3B1, SH3RF1, SHANK2, SHKBP1, SIRT1, SLC12A7, SLC35B2, SLC39A1, SLC49A3, SLC8B1, SOCS6, SPIN1, SPPL2A, SPPL3, ST6GALNAC6, STAT5B, STAU1, STX8, SUCO, SUGP2, TACC3, TAF13, TAF3, TAOK3, TASOR,
TBCD, TBCK, TCF7L2, TCOF1, TEP1, TFAP2A, THOC5, TIMM50, TLCD3A, TLR3, TMCO6, TMEM115, TMEM131, TMEM186, TMEM214, TMEM53, TMEM97, TMTC4, TNRC18, TOMM40, TP53, TP53BP1, TP53BP2, TPRKB, TSLIG3A,
TUFM, TULP4, TYK2, UBP1, UBQLN4, UBR3, USP11, USP9X, USPL1, VPS52, WARS2, WDR48, WDR54, WHAMM, WWC1, WWC2, XPO1, YEATS4, ZBTB22, ZBTB40, ZHX2, ZKSCAN1, ZNF24, ZNF282, ZNF384,
ZNF592, ZNF780A, ZNF780B, ZNF878, ZSCAN29
